Organism: Homo sapiens
Source: SMPDB, Enrichment Map gene sets

Genes (50):
- AKR1C3 (aldo-keto reductase family 1 member C3)
- ALOX12 (arachidonate 12-lipoxygenase, 12S type)
- ALOX12B (arachidonate 12-lipoxygenase, 12R type)
- ALOX15 (arachidonate 15-lipoxygenase)
- ALOX15B (arachidonate 15-lipoxygenase type B)
- ALOX5 (arachidonate 5-lipoxygenase)
- CBR1 (carbonyl reductase 1)
- CYP2B6 (cytochrome P450 family 2 subfamily B member 6)
- CYP2C19 (cytochrome P450 family 2 subfamily C member 19)
- CYP2C8 (cytochrome P450 family 2 subfamily C member 8)
- CYP2C9 (cytochrome P450 family 2 subfamily C member 9)
- CYP2E1 (cytochrome P450 family 2 subfamily E member 1)
- CYP2J2 (cytochrome P450 family 2 subfamily J member 2)
- CYP2U1 (cytochrome P450 family 2 subfamily U member 1)
- CYP3A4 (cytochrome P450 family 3 subfamily A member 4)
- CYP4A11 (cytochrome P450 family 4 subfamily A member 11)
- CYP4F2 (cytochrome P450 family 4 subfamily F member 2)
- CYP4F3 (cytochrome P450 family 4 subfamily F member 3)
- CYP4F8 (cytochrome P450 family 4 subfamily F member 8)
- DNAJB11 (DnaJ heat shock protein family (Hsp40) member B11)
- EPHX2 (epoxide hydrolase 2)
- ERP29 (endoplasmic reticulum protein 29)
- GGT1 (gamma-glutamyltransferase 1)
- GPX1 (glutathione peroxidase 1)
- HSP90B1 (heat shock protein 90 beta family member 1)
- HSPA5 (heat shock protein family A (Hsp70) member 5)
- HYOU1 (hypoxia up-regulated 1)
- LTA4H (leukotriene A4 hydrolase)
- LTC4S (leukotriene C4 synthase)
- PDIA2 (protein disulfide isomerase family A member 2)
- PDIA4 (protein disulfide isomerase family A member 4)
- PDIA6 (protein disulfide isomerase family A member 6)
- PLA2G4B (phospholipase A2 group IVB)
- PPIB (peptidylprolyl isomerase B)
- PRXL2B (peroxiredoxin like 2B)
- PTGDS (prostaglandin D2 synthase)
- PTGES (prostaglandin E synthase)
- PTGIS (prostaglandin I2 synthase)
- PTGS1 (prostaglandin-endoperoxide synthase 1)
- PTGS2 (prostaglandin-endoperoxide synthase 2)
- SDF2L1 (stromal cell derived factor 2 like 1)
- SLC22A6 (solute carrier family 22 member 6)
- SLC22A8 (solute carrier family 22 member 8)
- TBXAS1 (thromboxane A synthase 1)
- UGT1A1 (UDP glucuronosyltransferase family 1 member A1)
- UGT1A10 (UDP glucuronosyltransferase family 1 member A10)
- UGT1A3 (UDP glucuronosyltransferase family 1 member A3)
- UGT1A9 (UDP glucuronosyltransferase family 1 member A9)
- UGT2B4 (UDP glucuronosyltransferase family 2 member B4)
- UGT2B7 (UDP glucuronosyltransferase family 2 member B7)

Pathway: Ibuprofen Action Pathway
Identifier: SMP0000086
